leukocyte differentiation
Homo sapiens, miEAA, miRPathDB GO Biological process mature

microRNAs (52):
hsa-miR-101-3p, hsa-miR-106a-5p, hsa-miR-1179, hsa-miR-1181, hsa-miR-125a-5p, hsa-miR-125b-5p, hsa-miR-126-3p, hsa-miR-130a-3p, hsa-miR-130b-3p, hsa-miR-133a-3p, hsa-miR-133b, hsa-miR-146a-5p, hsa-miR-146b-5p, hsa-miR-148a-3p, hsa-miR-150-3p, hsa-miR-152-3p, hsa-miR-155-5p, hsa-miR-17-5p, hsa-miR-181a-5p, hsa-miR-182-5p, hsa-miR-18a-5p, hsa-miR-19a-3p, hsa-miR-200a-3p, hsa-miR-200b-3p, hsa-miR-200c-3p,
hsa-miR-203a-3p, hsa-miR-205-5p, hsa-miR-21-5p, hsa-miR-218-5p, hsa-miR-22-3p, hsa-miR-223-3p, hsa-miR-23b-3p, hsa-miR-27a-3p, hsa-miR-29a-3p, hsa-miR-29b-1-5p, hsa-miR-29b-3p, hsa-miR-29c-3p, hsa-miR-331-3p, hsa-miR-34a-5p, hsa-miR-34b-5p, hsa-miR-34c-5p, hsa-miR-378a-3p, hsa-miR-410-3p, hsa-miR-429, hsa-miR-449a, hsa-miR-451a, hsa-miR-4790-5p, hsa-miR-6885-5p, hsa-miR-6887-5p, hsa-miR-9-3p,
hsa-miR-9-5p, hsa-miR-92a-1-5p
